Chronobiology Disorders
Rattus norvegicus, Rat Genome Database disease ontology annotations

Disruptions of the rhythmic cycle of bodily functions or activities.

Identifier: DOID:9004980
Synonyms: Biological Clock Disturbance; Chronobiology Disorder; Circadian Dysregulation; Circadian Rhythm Disorder; Psychogenic Inversion of Circadian Rhythm
Parent terms: is a nervous system disease
Child terms with annotated genes: advanced sleep phase syndrome (9); Smith-Magenis syndrome (10)
Evidence codes: ISO sequence orthology

Genes annotated directly (5):
- Pparg (peroxisome proliferator-activated receptor gamma): ISO from CTD PMID:22899986
- Sgo1 (shugoshin 1): ISO from CTD PMID:25282101
- Npas2 (neuronal PAS domain protein 2): ISO from CTD PMID:31284022
- Ahr (aryl hydrocarbon receptor): ISO from CTD PMID:23291558
- Ncoa2 (nuclear receptor coactivator 2): ISO PMID:27432117

Further genes annotated to more specific terms (19):
- Rorc (RAR-related orphan receptor C)
- Kdm5c (lysine demethylase 5C)
- Map2k2 (mitogen activated protein kinase kinase 2)
- Zeb2 (zinc finger E-box binding homeobox 2)
- Per3 (period circadian regulator 3)
- Cry1 (cryptochrome circadian regulator 1)
- Bhlhe40 (basic helix-loop-helix family, member e40)
- Aanat (aralkylamine N-acetyltransferase)
- Timeless (timeless circadian regulator)
- Per2 (period circadian regulator 2)
- Nfil3 (nuclear factor, interleukin 3 regulated)
- Cc2d1a (coiled-coil and C2 domain containing 1A)
- Sms (spermine synthase)
- Csnk1d (casein kinase 1, delta)
- Gldc (glycine decarboxylase)
- Jakmip1 (janus kinase and microtubule interacting protein 1)
- Rai1 (retinoic acid induced 1)
- Tmem127 (transmembrane protein 127)
- Kmt2d (lysine methyltransferase 2D)
